Organism: Homo sapiens
Source: Enrichr library Rare Diseases AutoRIF ARCHS4 Predictions
Set type: genes associated with a disease
Resource: https://amp.pharm.mssm.edu/geneshot/

Genes (200):
FCGRT, HELZ2, ADA2, SPHK1, BATF2, ZNFX1, MAN2B1, PFKFB3, SLAMF7, PILRA, TYROBP, AOAH, CYBB, GBP2, OASL, IFIT3, DHX58, IFNGR2, SLAMF1, RNASE1, CD86, PIK3R5, IL27, METRNL, STAT5A,
LAPTM5, CD163, IL1RN, GPR132, SOD2, CCL3, N4BP1, CD274, STX11, FLVCR2, STAB1, MPEG1, PLEK, CXCL3, IL10RA, SIGLEC1, SPI1, IFIH1, LILRB5, GRN, NFKBIE, CXCL8, TFEC, IFI35, IER3,
HCAR2, C3AR1, FOLR2, AMPD3, MAP2K3, GBP1, MSC, TNFRSF1B, FCAMR, FCER1G, STK40, ADORA2A, LILRB3, SLC2A6, CREG1, LACTB, BCL3, ADGRE2, ISG20, ITGAX, LILRA6, PLEKHO1, TRIM25, CLEC4E, TICAM1,
PTAFR, IFI30, NFKB1, NINJ1, TNIP1, FTL, TRAF1, ZC3H12A, CSF1R, LYN, GPR84, IRF7, MMP19, TNFAIP2, LILRA3, RP11-12A2.1, TMEM106A, NOD2, CD40, CTSB, ICAM1, NPL, DDX60L, IRF5, TNFAIP8,
P2RX7, LGALS9, LILRB4, PTGS2, PML, TBXAS1, APOBR, OSCAR, ACOD1, TNIP3, CCR5, NEURL3, NFKB2, CCRL2, VAV1, MOB3C, TNF, TLR2, PARP12, SIGLEC9, GRAMD1A, LILRB1, LCP2, EHD1, PIK3AP1,
HCK, ELL, RAB7B, CEBPB, OGFR, CTSS, ACSL1, IRF1, CD4, CLCF1, IL15RA, RNF19B, AP5B1, SOCS3, CXCL11, TOM1, KMO, LITAF, LILRA5, GCH1, NCF2, IL10, SQOR, CMPK2, EMILIN2,
C1QC, RASL11A, TYMP, RELB, CYTH4, SOCS1, OAS2, SAMSN1, SLC43A2, PTPN1, PIM3, PLEKHO2, CD68, TNFSF9, SLC15A3, IFIT2, PLAUR, GBP4, CTSZ, BCL2A1, LGMN, IL1B, LILRB2, CCL3L3, SRC,
CASP5, PSAP, CD83, C1QA, CXCL16, ABTB2, IRAK2, THEMIS2, DRAM1, TLR8, NIPAL4, SERPINB2, CCR1, EPSTI1, SBNO2, MX2, AQP9, PRKCD, SIRPA, FFAR3, UNC93B1, MMP9, RHBDF2, RSAD2, C5AR1

Set: Deficiency of interleukin-1 receptor antagonist
